GO term: iodide peroxidase activity
Species: Macaca mulatta
Database: Gene Ontology annotations
Description: Catalysis of the reactions: (1) 2 iodide + H2O2 + 2 H+ = diiodine + 2 H2O; (2) [thyroglobulin]-L-tyrosine + iodide + H2O2 + H+ = [thyroglobulin]-3-iodo-L-tyrosine + 2 H2O; (3) [thyroglobulin]-3-iodo-L-tyrosine + iodide + H2O2 + H+ = [thyroglobulin]-3,5-diiodo-L-tyrosine + 2 H2O; (4) 2 [thyroglobulin]-3,5-diiodo-L-tyrosine + H2O2 = [thyroglobulin]-L-thyroxine + [thyroglobulin]-dehydroalanine + 2 H2O; (5) [thyroglobulin]-3-iodo-L-tyrosine + [thyroglobulin]-3,5-diiodo-L-tyrosine + H2O2 = [thyroglobulin]-3,3',5-triiodo-L-thyronine + [thyroglobulin]-dehydroalanine + 2 H2O.
Identifier: GO:0004447
Parent terms: is a haloperoxidase activity
Aspect: molecular function
Evidence codes: IBA biological aspect of ancestor; IEA electronic annotation

Genes annotated directly (1):
- TPO (thyroid peroxidase): enables, IBA; IEA
